GO term: regulation of growth rate
Species: Macaca mulatta
Database: Gene Ontology annotations
Description: Any process that modulates the rate of growth of all or part of an organism.
Identifier: GO:0040009
Parent terms: is a regulation of growth
Child terms with annotated genes: positive regulation of growth rate (1)
Aspect: biological process
Evidence codes: IEA electronic annotation

Genes annotated directly (1):
- BNIPL (BCL2 interacting protein like): involved in, IEA

Further genes annotated to more specific terms (1):
- RFTN1 (raftlin, lipid raft linker 1)
